Gene set: Schizophrenia
Species: Homo sapiens
Database: Enrichr library MAGMA Drugs and Diseases
Set type: genes mapped to variants associated with a trait
Resource: https://github.com/nybell/drugsets/tree/main/DATA/GENESETS

Genes (9):
ANKS1B ABCB1 SH2B1 RABEP1 HTR1A MC4R DRD2 HTR2C DRD3
